TRIML2 (Homo sapiens): relations recorded in MSigDB transcription factor motif sets

TRIML2 has its expression controlled by E2F1; FOXM1; LEF1.